GO term: regulation of membrane repolarization
Species: Danio rerio
Database: Gene Ontology annotations
Description: Any process that modulates the establishment or extent of a membrane potential in the polarizing direction towards the resting potential, usually from positive to negative.
Identifier: GO:0060306
Parent terms: is a regulation of membrane potential; is a regulation of biological process
Regulates: regulates membrane repolarization
Child terms with annotated genes: regulation of membrane repolarization during action potential (1); regulation of cardiac muscle cell membrane repolarization (2)
Aspect: biological process
Evidence codes: IBA biological aspect of ancestor

Genes annotated directly (1):
- akap6 (A-kinase anchoring protein 6): involved in, IBA

Further genes annotated to more specific terms (2):
- kcne4 (potassium voltage-gated channel subfamily E regulatory subunit 4)
- rnf207b (ring finger protein 207b)
